Organism: Xenopus laevis
Source: Alliance of Genome Resources disease annotations
Evidence codes: IEA electronic annotation

Associated genes (2):
- cacnb4.S (calcium channel, voltage-dependent, beta 4 subunit S homeolog): implicated via orthology, IEA based on CACNB4 (Hsa)
- cacnb4.L (calcium channel, voltage-dependent, beta 4 subunit L homeolog): implicated via orthology, IEA based on CACNB4 (Hsa)

Further genes annotated to more specific terms (7):
- kcna1.S (potassium channel, voltage gated shaker related subfamily A, member 1 S homeolog)
- kcna1.L (potassium channel, voltage gated shaker related subfamily A, member 1 L homeolog)
- scn2a.L (sodium channel, voltage gated, type II alpha subunit L homeolog)
- slc1a3.S (solute carrier family 1 member 3 S homeolog)
- slc1a3.L (solute carrier family 1 member 3 L homeolog)
- cacna1a.L (calcium channel, voltage-dependent, P/Q type, alpha 1A subunit L homeolog)
- cacna1a.S (calcium channel, voltage-dependent, P/Q type, alpha 1A subunit S homeolog)

Disease: episodic ataxia
A hereditary ataxia characterized by sporadic bouts of ataxia with or without continuous muscle movement.
Identifier: DOID:963
Synonyms: hereditary episodic ataxia
Parent terms: is a hereditary ataxia
Child terms with annotated genes: episodic ataxia type 1 (2); episodic ataxia type 2 (2); episodic ataxia type 5 (2); episodic ataxia type 6 (2); episodic ataxia type 9 (1)
